# mitochondrial DNA repair

Organism: Gallus gallus
Source: Gene Ontology annotations
Aspect: biological process
Evidence codes: IEA electronic annotation; ISS sequence or structural similarity

The process of restoring mitochondrial DNA after damage.

Genes annotated directly (4):
- DNA2 (DNA replication helicase/nuclease 2): involved in, IEA
- LIG3 (DNA ligase 3): involved in, IEA
- MGME1 (mitochondrial genome maintenance exonuclease 1): involved in, IEA
- PRIMPOL (primase and DNA directed polymerase): involved in, ISS; IEA

Identifier: GO:0043504
Parent terms: is a DNA repair; is a mitochondrial DNA metabolic process
